microRNA set: CLU
Species: Homo sapiens
Database: miEAA, NPInter mature

microRNAs (25):
- hsa-miR-1184
- hsa-miR-1228-3p
- hsa-miR-15a-3p
- hsa-miR-15b-3p
- hsa-miR-16-1-3p
- hsa-miR-183-3p
- hsa-miR-187-3p
- hsa-miR-195-3p
- hsa-miR-19a-3p
- hsa-miR-19b-1-5p
- hsa-miR-22-3p
- hsa-miR-24-2-5p
- hsa-miR-26b-3p
- hsa-miR-3152-3p
- hsa-miR-3174
- hsa-miR-424-3p
- hsa-miR-425-5p
- hsa-miR-4313
- hsa-miR-4328
- hsa-miR-497-3p
- hsa-miR-513b-5p
- hsa-miR-583
- hsa-miR-922
- hsa-miR-939-5p
- hsa-miR-944
